# signal transduction involved in regulation of gene expression

Organism: Mus musculus
Source: miEAA, miRPathDB GO Biological process mature

microRNAs (2):
mmu-miR-133a-3p, mmu-miR-133b-3p
